# BTN3A2 (butyrophilin subfamily 3 member A2)

Organism: Homo sapiens
Source: TFLink, small- and large-scale evidence

Targets (9):
ABL2, ATM, EPHB2, HPSE2, IRAG1, MADCAM1, NFKB1, RRAS2, SSPN
